Tatton-Brown-Rahman syndrome
Homo sapiens, DISEASES (Jensen lab), knowledge channel; confidence from 1 to 5

A syndromic intellectual disability characterized by tall stature, a distinctive facial appearance, and impaired intellectual development that has material basis in heterozygous mutation in the DNMT3A gene on chromosome 2p23.3.

Identifier: DOID:0112339
Synonyms: DNMT3A overgrowth syndrome; DOS; Tatton-Brown-Rahman overgrowth syndrome; TBRS
Parent terms: is a autosomal dominant disease; is a syndromic intellectual disability; is a syndrome; is a Gigantism; is a Growth Disorders

Genes annotated directly (1):
- DNMT3A (DNA methyltransferase 3 alpha): confidence 5, MedlinePlus
